# regulation of cold-induced thermogenesis (GO:0120161)

Organism: Homo sapiens
Source: miEAA, GO Annotations indirect mature

microRNAs (66):
- hsa-miR-1262
- hsa-miR-4539
- hsa-miR-513a-5p
- hsa-miR-6820-3p
- hsa-miR-328-3p
- hsa-miR-6876-5p
- hsa-miR-519d-3p
- hsa-miR-20a-5p
- hsa-miR-629-3p
- hsa-miR-4701-3p
- hsa-miR-106b-5p
- hsa-miR-6741-5p
- hsa-miR-519c-3p
- hsa-miR-3202
- hsa-miR-20b-5p
- hsa-miR-6736-5p
- hsa-miR-548l
- hsa-miR-6834-5p
- hsa-miR-92a-3p
- hsa-miR-5681b
- hsa-miR-519a-3p
- hsa-miR-4722-5p
- hsa-miR-6130
- hsa-miR-150-5p
- hsa-miR-6133
- hsa-miR-6129
- hsa-miR-548n
- hsa-miR-873-5p
- hsa-miR-4713-5p
- hsa-miR-6499-3p
- hsa-miR-3126-5p
- hsa-miR-548b-3p
- hsa-miR-106a-5p
- hsa-miR-3164
- hsa-miR-7515
- hsa-miR-520g-3p
- hsa-miR-4476
- hsa-miR-532-3p
- hsa-miR-5683
- hsa-miR-93-5p
- hsa-miR-1226-5p
- hsa-miR-1286
- hsa-miR-27a-3p
- hsa-miR-8485
- hsa-miR-203b-5p
- hsa-miR-6875-5p
- hsa-miR-6734-5p
- hsa-miR-2116-3p
- hsa-miR-520h
- hsa-miR-6760-5p
- hsa-miR-526b-3p
- hsa-miR-6718-5p
- hsa-miR-4762-3p
- hsa-miR-651-3p
- hsa-miR-4774-5p
- hsa-miR-526b-5p
- hsa-miR-1264
- hsa-miR-6127
- hsa-miR-26b-5p
- hsa-miR-17-5p
- hsa-miR-4510
- hsa-miR-519b-3p
- hsa-miR-7-5p
- hsa-miR-1252-5p
- hsa-miR-27b-3p
- hsa-miR-6867-3p
